centrosome cycle (GO:0007098)
Homo sapiens, miEAA, GO Annotations indirect mature

microRNAs (821):
hsa-let-7a-5p, hsa-let-7b-5p, hsa-let-7c-5p, hsa-let-7d-5p, hsa-let-7e-5p, hsa-let-7f-5p, hsa-let-7g-5p, hsa-let-7i-5p, hsa-miR-1-3p, hsa-miR-100-5p, hsa-miR-103a-3p, hsa-miR-106a-5p, hsa-miR-106b-5p, hsa-miR-107, hsa-miR-10a-5p, hsa-miR-10b-3p, hsa-miR-1179, hsa-miR-1199-3p, hsa-miR-1199-5p, hsa-miR-1202, hsa-miR-1203, hsa-miR-1206, hsa-miR-1207-5p, hsa-miR-122-5p, hsa-miR-1224-3p,
hsa-miR-1224-5p, hsa-miR-1226-3p, hsa-miR-1227-3p, hsa-miR-1233-5p, hsa-miR-1234-3p, hsa-miR-124-3p, hsa-miR-1245a, hsa-miR-1247-3p, hsa-miR-1250-3p, hsa-miR-1255a, hsa-miR-1255b-5p, hsa-miR-125a-3p, hsa-miR-125a-5p, hsa-miR-125b-5p, hsa-miR-1262, hsa-miR-1267, hsa-miR-127-5p, hsa-miR-1270, hsa-miR-1271-3p, hsa-miR-1271-5p, hsa-miR-1273h-5p, hsa-miR-1277-5p, hsa-miR-128-3p, hsa-miR-1281, hsa-miR-1285-3p,
hsa-miR-1288-5p, hsa-miR-129-5p, hsa-miR-1293, hsa-miR-1295b-3p, hsa-miR-1296-5p, hsa-miR-1297, hsa-miR-1298-3p, hsa-miR-1298-5p, hsa-miR-1301-3p, hsa-miR-1304-3p, hsa-miR-1306-5p, hsa-miR-1307-3p, hsa-miR-130b-3p, hsa-miR-1322, hsa-miR-134-5p, hsa-miR-1343-3p, hsa-miR-139-5p, hsa-miR-142-5p, hsa-miR-144-3p, hsa-miR-146a-5p, hsa-miR-146b-5p, hsa-miR-1470, hsa-miR-149-3p, hsa-miR-149-5p, hsa-miR-150-5p,
hsa-miR-153-5p, hsa-miR-155-5p, hsa-miR-15a-5p, hsa-miR-15b-5p, hsa-miR-16-1-3p, hsa-miR-16-5p, hsa-miR-17-5p, hsa-miR-181a-5p, hsa-miR-181b-5p, hsa-miR-181c-5p, hsa-miR-181d-5p, hsa-miR-182-5p, hsa-miR-1827, hsa-miR-183-5p, hsa-miR-186-3p, hsa-miR-186-5p, hsa-miR-188-5p, hsa-miR-18a-3p, hsa-miR-18a-5p, hsa-miR-18b-5p, hsa-miR-190a-3p, hsa-miR-1910-3p, hsa-miR-1911-3p, hsa-miR-1913, hsa-miR-1914-3p,
hsa-miR-1914-5p, hsa-miR-1915-3p, hsa-miR-192-5p, hsa-miR-193b-3p, hsa-miR-195-5p, hsa-miR-196a-3p, hsa-miR-196a-5p, hsa-miR-1972, hsa-miR-1976, hsa-miR-199a-5p, hsa-miR-199b-5p, hsa-miR-200b-3p, hsa-miR-200c-3p, hsa-miR-203a-3p, hsa-miR-203a-5p, hsa-miR-204-3p, hsa-miR-205-5p, hsa-miR-2053, hsa-miR-20a-3p, hsa-miR-20a-5p, hsa-miR-20b-5p, hsa-miR-21-5p, hsa-miR-210-3p, hsa-miR-2115-3p, hsa-miR-212-5p,
hsa-miR-214-3p, hsa-miR-214-5p, hsa-miR-215-5p, hsa-miR-216a-3p, hsa-miR-217-5p, hsa-miR-219b-3p, hsa-miR-22-3p, hsa-miR-221-3p, hsa-miR-221-5p, hsa-miR-222-3p, hsa-miR-223-5p, hsa-miR-224-3p, hsa-miR-2276-3p, hsa-miR-23a-5p, hsa-miR-23b-3p, hsa-miR-23b-5p, hsa-miR-24-3p, hsa-miR-2467-3p, hsa-miR-25-3p, hsa-miR-26a-5p, hsa-miR-26b-5p, hsa-miR-27a-3p, hsa-miR-27b-3p, hsa-miR-296-3p, hsa-miR-296-5p,
hsa-miR-29a-3p, hsa-miR-29b-3p, hsa-miR-29c-3p, hsa-miR-301a-3p, hsa-miR-301a-5p, hsa-miR-301b-5p, hsa-miR-302a-3p, hsa-miR-302a-5p, hsa-miR-302b-3p, hsa-miR-302c-3p, hsa-miR-302c-5p, hsa-miR-302d-3p, hsa-miR-302e, hsa-miR-302f, hsa-miR-30a-3p, hsa-miR-30a-5p, hsa-miR-30b-3p, hsa-miR-30b-5p, hsa-miR-30c-1-3p, hsa-miR-30c-2-3p, hsa-miR-30c-5p, hsa-miR-30d-3p, hsa-miR-30d-5p, hsa-miR-30e-3p, hsa-miR-30e-5p,
hsa-miR-31-5p, hsa-miR-3116, hsa-miR-3117-3p, hsa-miR-3117-5p, hsa-miR-3118, hsa-miR-3120-3p, hsa-miR-3120-5p, hsa-miR-3121-3p, hsa-miR-3122, hsa-miR-3133, hsa-miR-3148, hsa-miR-3150b-3p, hsa-miR-3152-3p, hsa-miR-3153, hsa-miR-3156-5p, hsa-miR-3157-5p, hsa-miR-3160-3p, hsa-miR-3160-5p, hsa-miR-3161, hsa-miR-3163, hsa-miR-3164, hsa-miR-3169, hsa-miR-3173-3p, hsa-miR-3176, hsa-miR-3187-3p,
hsa-miR-3187-5p, hsa-miR-3189-3p, hsa-miR-3190-5p, hsa-miR-3194-3p, hsa-miR-32-3p, hsa-miR-32-5p, hsa-miR-320a-3p, hsa-miR-323a-5p, hsa-miR-324-3p, hsa-miR-331-3p, hsa-miR-335-3p, hsa-miR-335-5p, hsa-miR-338-3p, hsa-miR-339-5p, hsa-miR-33a-3p, hsa-miR-33a-5p, hsa-miR-33b-5p, hsa-miR-340-5p, hsa-miR-342-5p, hsa-miR-34a-5p, hsa-miR-34b-3p, hsa-miR-3529-3p, hsa-miR-3529-5p, hsa-miR-3606-3p, hsa-miR-3609,
hsa-miR-3611, hsa-miR-3612, hsa-miR-3613-3p, hsa-miR-3614-3p, hsa-miR-3614-5p, hsa-miR-3616-3p, hsa-miR-3617-5p, hsa-miR-3618, hsa-miR-3622a-5p, hsa-miR-363-3p, hsa-miR-363-5p, hsa-miR-3659, hsa-miR-3662, hsa-miR-3663-3p, hsa-miR-3663-5p, hsa-miR-3664-5p, hsa-miR-3665, hsa-miR-3667-3p, hsa-miR-367-3p, hsa-miR-367-5p, hsa-miR-3671, hsa-miR-3672, hsa-miR-3680-3p, hsa-miR-3681-3p, hsa-miR-3686,
hsa-miR-3689a-3p, hsa-miR-3689b-3p, hsa-miR-3689c, hsa-miR-369-3p, hsa-miR-370-3p, hsa-miR-3714, hsa-miR-371b-5p, hsa-miR-372-3p, hsa-miR-373-3p, hsa-miR-373-5p, hsa-miR-374a-5p, hsa-miR-374b-3p, hsa-miR-374b-5p, hsa-miR-375-3p, hsa-miR-376a-2-5p, hsa-miR-376a-3p, hsa-miR-376a-5p, hsa-miR-376b-3p, hsa-miR-376c-3p, hsa-miR-377-3p, hsa-miR-377-5p, hsa-miR-378a-3p, hsa-miR-378a-5p, hsa-miR-378b, hsa-miR-378c,
hsa-miR-378d, hsa-miR-378e, hsa-miR-378f, hsa-miR-378h, hsa-miR-378i, hsa-miR-379-5p, hsa-miR-380-5p, hsa-miR-382-5p, hsa-miR-3910, hsa-miR-3913-5p, hsa-miR-3922-3p, hsa-miR-3926, hsa-miR-3929, hsa-miR-3934-5p, hsa-miR-3936, hsa-miR-3942-3p, hsa-miR-3945, hsa-miR-3972, hsa-miR-3973, hsa-miR-3976, hsa-miR-3978, hsa-miR-410-3p, hsa-miR-412-3p, hsa-miR-421, hsa-miR-422a,
hsa-miR-424-5p, hsa-miR-425-5p, hsa-miR-4252, hsa-miR-4253, hsa-miR-4256, hsa-miR-4257, hsa-miR-4269, hsa-miR-4279, hsa-miR-4282, hsa-miR-4284, hsa-miR-4289, hsa-miR-429, hsa-miR-4294, hsa-miR-4300, hsa-miR-4302, hsa-miR-4304, hsa-miR-4307, hsa-miR-431-5p, hsa-miR-4310, hsa-miR-432-5p, hsa-miR-4324, hsa-miR-4325, hsa-miR-433-3p, hsa-miR-4423-5p, hsa-miR-4426,
hsa-miR-4428, hsa-miR-4433a-3p, hsa-miR-4434, hsa-miR-4435, hsa-miR-4436b-3p, hsa-miR-4438, hsa-miR-4446-5p, hsa-miR-4450, hsa-miR-4451, hsa-miR-4455, hsa-miR-4458, hsa-miR-4463, hsa-miR-4465, hsa-miR-4468, hsa-miR-4469, hsa-miR-4478, hsa-miR-448, hsa-miR-4482-3p, hsa-miR-4483, hsa-miR-4484, hsa-miR-4500, hsa-miR-4503, hsa-miR-4505, hsa-miR-450a-1-3p, hsa-miR-4514,
hsa-miR-4516, hsa-miR-451b, hsa-miR-452-3p, hsa-miR-4521, hsa-miR-4522, hsa-miR-4524a-3p, hsa-miR-4524a-5p, hsa-miR-4524b-5p, hsa-miR-4531, hsa-miR-4534, hsa-miR-455-3p, hsa-miR-455-5p, hsa-miR-4632-5p, hsa-miR-4638-5p, hsa-miR-4643, hsa-miR-4645-3p, hsa-miR-4645-5p, hsa-miR-4646-5p, hsa-miR-4647, hsa-miR-4648, hsa-miR-4649-3p, hsa-miR-4650-3p, hsa-miR-4651, hsa-miR-4654, hsa-miR-4659a-3p,
hsa-miR-4659b-3p, hsa-miR-466, hsa-miR-4660, hsa-miR-4662b, hsa-miR-4664-5p, hsa-miR-4666a-3p, hsa-miR-4667-3p, hsa-miR-4668-5p, hsa-miR-4670-3p, hsa-miR-4673, hsa-miR-4684-5p, hsa-miR-4688, hsa-miR-4689, hsa-miR-4690-5p, hsa-miR-4692, hsa-miR-4694-3p, hsa-miR-4696, hsa-miR-4698, hsa-miR-4701-3p, hsa-miR-4701-5p, hsa-miR-4705, hsa-miR-4707-3p, hsa-miR-4708-3p, hsa-miR-4709-5p, hsa-miR-4714-5p,
hsa-miR-4715-3p, hsa-miR-4716-3p, hsa-miR-4719, hsa-miR-4722-3p, hsa-miR-4722-5p, hsa-miR-4723-5p, hsa-miR-4726-3p, hsa-miR-4728-5p, hsa-miR-4731-5p, hsa-miR-4733-5p, hsa-miR-4735-3p, hsa-miR-4735-5p, hsa-miR-4736, hsa-miR-4738-3p, hsa-miR-4740-3p, hsa-miR-4742-5p, hsa-miR-4743-5p, hsa-miR-4747-3p, hsa-miR-4750-3p, hsa-miR-4755-3p, hsa-miR-4757-5p, hsa-miR-4759, hsa-miR-4761-3p, hsa-miR-4763-3p, hsa-miR-4768-3p,
hsa-miR-4769-5p, hsa-miR-4772-3p, hsa-miR-4773, hsa-miR-4775, hsa-miR-4777-5p, hsa-miR-4778-5p, hsa-miR-4779, hsa-miR-4781-3p, hsa-miR-4784, hsa-miR-4786-5p, hsa-miR-4787-3p, hsa-miR-4789-3p, hsa-miR-4793-3p, hsa-miR-4796-3p, hsa-miR-4797-5p, hsa-miR-484, hsa-miR-485-5p, hsa-miR-486-3p, hsa-miR-488-3p, hsa-miR-488-5p, hsa-miR-493-3p, hsa-miR-495-3p, hsa-miR-497-5p, hsa-miR-498-5p, hsa-miR-5002-5p,
hsa-miR-5003-3p, hsa-miR-5006-5p, hsa-miR-5007-3p, hsa-miR-5007-5p, hsa-miR-500a-3p, hsa-miR-500a-5p, hsa-miR-5011-5p, hsa-miR-5047, hsa-miR-505-3p, hsa-miR-505-5p, hsa-miR-506-3p, hsa-miR-506-5p, hsa-miR-508-5p, hsa-miR-5089-5p, hsa-miR-509-3-5p, hsa-miR-5093, hsa-miR-5100, hsa-miR-512-3p, hsa-miR-512-5p, hsa-miR-513a-3p, hsa-miR-513a-5p, hsa-miR-513c-3p, hsa-miR-514a-3p, hsa-miR-514a-5p, hsa-miR-514b-3p,
hsa-miR-516a-3p, hsa-miR-516b-3p, hsa-miR-5186, hsa-miR-5189-3p, hsa-miR-5189-5p, hsa-miR-518d-5p, hsa-miR-518e-5p, hsa-miR-518f-5p, hsa-miR-5193, hsa-miR-5194, hsa-miR-5197-3p, hsa-miR-519a-3p, hsa-miR-519a-5p, hsa-miR-519b-3p, hsa-miR-519b-5p, hsa-miR-519c-3p, hsa-miR-519c-5p, hsa-miR-519d-3p, hsa-miR-520a-3p, hsa-miR-520b-3p, hsa-miR-520c-3p, hsa-miR-520c-5p, hsa-miR-520d-3p, hsa-miR-520d-5p, hsa-miR-520e-3p,
hsa-miR-520g-3p, hsa-miR-520h, hsa-miR-522-3p, hsa-miR-522-5p, hsa-miR-523-5p, hsa-miR-524-5p, hsa-miR-526a-5p, hsa-miR-526b-3p, hsa-miR-539-5p, hsa-miR-541-3p, hsa-miR-542-3p, hsa-miR-548a-3p, hsa-miR-548a-5p, hsa-miR-548aa, hsa-miR-548ab, hsa-miR-548ad-5p, hsa-miR-548ae-3p, hsa-miR-548ae-5p, hsa-miR-548ah-3p, hsa-miR-548ah-5p, hsa-miR-548aj-3p, hsa-miR-548ak, hsa-miR-548am-3p, hsa-miR-548am-5p, hsa-miR-548ap-3p,
hsa-miR-548ap-5p, hsa-miR-548aq-3p, hsa-miR-548aq-5p, hsa-miR-548ar-3p, hsa-miR-548ar-5p, hsa-miR-548as-3p, hsa-miR-548as-5p, hsa-miR-548at-3p, hsa-miR-548au-5p, hsa-miR-548av-5p, hsa-miR-548ay-3p, hsa-miR-548ay-5p, hsa-miR-548az-3p, hsa-miR-548az-5p, hsa-miR-548b-5p, hsa-miR-548bb-5p, hsa-miR-548c-3p, hsa-miR-548c-5p, hsa-miR-548d-5p, hsa-miR-548e-3p, hsa-miR-548f-3p, hsa-miR-548h-5p, hsa-miR-548i, hsa-miR-548j-3p, hsa-miR-548j-5p,
hsa-miR-548k, hsa-miR-548l, hsa-miR-548m, hsa-miR-548o-5p, hsa-miR-548s, hsa-miR-548t-3p, hsa-miR-548t-5p, hsa-miR-548w, hsa-miR-548x-3p, hsa-miR-548y, hsa-miR-550a-3-5p, hsa-miR-550a-5p, hsa-miR-550b-3p, hsa-miR-551b-5p, hsa-miR-552-3p, hsa-miR-552-5p, hsa-miR-556-3p, hsa-miR-5571-3p, hsa-miR-5571-5p, hsa-miR-5582-3p, hsa-miR-5582-5p, hsa-miR-5585-5p, hsa-miR-5586-3p, hsa-miR-5589-5p, hsa-miR-559,
hsa-miR-5590-3p, hsa-miR-5591-5p, hsa-miR-562, hsa-miR-563, hsa-miR-5681a, hsa-miR-5688, hsa-miR-569, hsa-miR-5690, hsa-miR-5691, hsa-miR-5692a, hsa-miR-5692b, hsa-miR-5692c, hsa-miR-5694, hsa-miR-5696, hsa-miR-5697, hsa-miR-5698, hsa-miR-5700, hsa-miR-5703, hsa-miR-576-5p, hsa-miR-5787, hsa-miR-579-3p, hsa-miR-580-3p, hsa-miR-582-5p, hsa-miR-586, hsa-miR-588,
hsa-miR-589-5p, hsa-miR-590-3p, hsa-miR-593-3p, hsa-miR-593-5p, hsa-miR-595, hsa-miR-598-3p, hsa-miR-599, hsa-miR-605-5p, hsa-miR-607, hsa-miR-6074, hsa-miR-608, hsa-miR-6086, hsa-miR-6089, hsa-miR-609, hsa-miR-612, hsa-miR-6124, hsa-miR-6131, hsa-miR-6134, hsa-miR-615-3p, hsa-miR-616-5p, hsa-miR-619-5p, hsa-miR-620, hsa-miR-622, hsa-miR-625-5p, hsa-miR-641,
hsa-miR-646, hsa-miR-6499-3p, hsa-miR-650, hsa-miR-6500-3p, hsa-miR-6501-5p, hsa-miR-6503-3p, hsa-miR-6504-3p, hsa-miR-6506-5p, hsa-miR-6507-5p, hsa-miR-6510-3p, hsa-miR-6511a-5p, hsa-miR-6512-3p, hsa-miR-6513-3p, hsa-miR-6513-5p, hsa-miR-6514-3p, hsa-miR-6516-5p, hsa-miR-654-5p, hsa-miR-655-5p, hsa-miR-656-3p, hsa-miR-657, hsa-miR-660-3p, hsa-miR-661, hsa-miR-663a, hsa-miR-664b-3p, hsa-miR-665,
hsa-miR-670-3p, hsa-miR-6715b-5p, hsa-miR-6719-3p, hsa-miR-6720-5p, hsa-miR-6721-5p, hsa-miR-6726-5p, hsa-miR-6727-3p, hsa-miR-6730-5p, hsa-miR-6731-5p, hsa-miR-6733-5p, hsa-miR-6734-3p, hsa-miR-6735-5p, hsa-miR-6736-5p, hsa-miR-6737-5p, hsa-miR-6738-5p, hsa-miR-6739-5p, hsa-miR-6741-3p, hsa-miR-6741-5p, hsa-miR-6742-3p, hsa-miR-6743-5p, hsa-miR-6744-3p, hsa-miR-6745, hsa-miR-6746-5p, hsa-miR-6747-3p, hsa-miR-6747-5p,
hsa-miR-6748-5p, hsa-miR-6749-3p, hsa-miR-6751-3p, hsa-miR-6752-3p, hsa-miR-6756-5p, hsa-miR-6758-3p, hsa-miR-6758-5p, hsa-miR-6761-5p, hsa-miR-6762-5p, hsa-miR-6764-5p, hsa-miR-6766-5p, hsa-miR-6767-3p, hsa-miR-6769a-5p, hsa-miR-6769b-5p, hsa-miR-6772-5p, hsa-miR-6776-5p, hsa-miR-6778-3p, hsa-miR-6778-5p, hsa-miR-6779-5p, hsa-miR-6780a-5p, hsa-miR-6783-3p, hsa-miR-6785-5p, hsa-miR-6787-3p, hsa-miR-6788-5p, hsa-miR-6790-3p,
hsa-miR-6791-3p, hsa-miR-6792-5p, hsa-miR-6794-5p, hsa-miR-6799-5p, hsa-miR-6800-5p, hsa-miR-6805-3p, hsa-miR-6807-3p, hsa-miR-6807-5p, hsa-miR-6808-5p, hsa-miR-6809-5p, hsa-miR-6811-3p, hsa-miR-6812-5p, hsa-miR-6814-5p, hsa-miR-6815-3p, hsa-miR-6819-5p, hsa-miR-6820-3p, hsa-miR-6821-3p, hsa-miR-6822-3p, hsa-miR-6827-5p, hsa-miR-6829-3p, hsa-miR-6830-5p, hsa-miR-6838-5p, hsa-miR-6840-3p, hsa-miR-6843-3p, hsa-miR-6845-5p,
hsa-miR-6848-3p, hsa-miR-6849-3p, hsa-miR-6852-5p, hsa-miR-6856-5p, hsa-miR-6858-5p, hsa-miR-6860, hsa-miR-6861-5p, hsa-miR-6862-5p, hsa-miR-6864-3p, hsa-miR-6866-3p, hsa-miR-6870-5p, hsa-miR-6872-3p, hsa-miR-6875-3p, hsa-miR-6878-3p, hsa-miR-6878-5p, hsa-miR-6879-5p, hsa-miR-6880-5p, hsa-miR-6883-5p, hsa-miR-6884-5p, hsa-miR-6888-3p, hsa-miR-6888-5p, hsa-miR-6890-3p, hsa-miR-6891-5p, hsa-miR-6893-5p, hsa-miR-6894-5p,
hsa-miR-7-1-3p, hsa-miR-7-2-3p, hsa-miR-7-5p, hsa-miR-7106-5p, hsa-miR-7107-5p, hsa-miR-7109-3p, hsa-miR-7111-5p, hsa-miR-7150, hsa-miR-7151-3p, hsa-miR-7153-5p, hsa-miR-7154-3p, hsa-miR-7154-5p, hsa-miR-7155-5p, hsa-miR-7157-5p, hsa-miR-7158-5p, hsa-miR-7159-3p, hsa-miR-7160-5p, hsa-miR-7162-3p, hsa-miR-7162-5p, hsa-miR-744-3p, hsa-miR-760, hsa-miR-765, hsa-miR-766-3p, hsa-miR-766-5p, hsa-miR-769-5p,
hsa-miR-7703, hsa-miR-7843-5p, hsa-miR-7847-3p, hsa-miR-7849-3p, hsa-miR-7850-5p, hsa-miR-7854-3p, hsa-miR-7977, hsa-miR-8053, hsa-miR-8054, hsa-miR-8055, hsa-miR-8057, hsa-miR-8060, hsa-miR-8063, hsa-miR-8073, hsa-miR-8079, hsa-miR-8083, hsa-miR-8085, hsa-miR-8087, hsa-miR-873-3p, hsa-miR-874-3p, hsa-miR-874-5p, hsa-miR-875-3p, hsa-miR-876-3p, hsa-miR-877-3p, hsa-miR-877-5p,
hsa-miR-887-5p, hsa-miR-888-3p, hsa-miR-890, hsa-miR-892c-5p, hsa-miR-9-3p, hsa-miR-920, hsa-miR-922, hsa-miR-924, hsa-miR-92a-1-5p, hsa-miR-92a-2-5p, hsa-miR-92a-3p, hsa-miR-92b-3p, hsa-miR-93-3p, hsa-miR-93-5p, hsa-miR-935, hsa-miR-936, hsa-miR-939-3p, hsa-miR-940, hsa-miR-942-3p, hsa-miR-96-5p, hsa-miR-98-5p
